RecQ family helicase-topoisomerase III complex
Sus scrofa, Gene Ontology annotations

A complex containing a RecQ family helicase and a topoisomerase III homologue (a member of the topoisomerase type IA subfamily); may also include one or more additional proteins; conserved from E. coli to human.

Identifier: GO:0031422
Synonyms: RecQ helicase-Topo III complex
Parent terms: is a DNA helicase complex; part of chromosome
Aspect: cellular component
Evidence codes: IBA biological aspect of ancestor; IEA electronic annotation

Genes annotated directly (4):
- RMI1 (RecQ mediated genome instability 1): part of, IBA; IEA
- RMI2 (RecQ mediated genome instability 2): part of, IEA
- TOP3A (DNA topoisomerase III alpha): part of, IBA; IEA
- BLM (BLM RecQ like helicase): part of, IEA
